# maintenance of protease location in mast cell secretory granule

Organism: Mus musculus
Source: Gene Ontology annotations
Aspect: biological process
Evidence codes: IBA biological aspect of ancestor; IMP mutant phenotype

A process in which a protease is maintained in a secretory granule in a mast cell and prevented from moving elsewhere.

Genes annotated directly (1):
- Srgn (serglycin): involved in, IMP PMID:17010166; IBA

Identifier: GO:0033373
Synonyms: mast cell protease retention
Parent terms: is a maintenance of protein location in mast cell secretory granule; part of protease localization to mast cell secretory granule
